Interlobular septal thickening
Homo sapiens, Human Phenotype Ontology gene annotations

Presence of thickening of the interlobular septa of the lungs as seen on a CT scan.

Identifier: HP:0030879
Synonyms: Interlobular lines (pulmonary CT finding); Peripheral lines (pulmonary CT finding); Septal lines (pulmonary CT finding); Septal thickening (pulmonary CT finding); Short lines (pumonary CT finding)
Parent terms: is a Pulmonary interstitial thickening

Genes with this phenotype in their diseases (6):
- BMPR2 (bone morphogenetic protein receptor type 2): pulmonary venoocclusive disease 1 (OMIM:265450, 1/1)
- CSF2RB (colony stimulating factor 2 receptor subunit beta): surfactant metabolism dysfunction, pulmonary, 5 (OMIM:614370, 1/1)
- EIF2AK4 (eukaryotic translation initiation factor 2 alpha kinase 4): Pulmonary capillary hemangiomatosis (ORPHA:199241, very frequent)
- SFTPA1 (surfactant protein A1): interstitial lung disease 1 (OMIM:619611, 3/4)
- SFTPB (surfactant protein B): surfactant metabolism dysfunction, pulmonary, 1 (OMIM:265120, 2/3)
- SLC34A2 (solute carrier family 34 member 2): Pulmonary alveolar microlithiasis (ORPHA:60025, occasional)
